Organism: Homo sapiens
Source: Harmonizome dataset CCLE Cell Line Gene Expression Profiles
Set type: cell line
Association: gene-cell line associations by differential expression of gene across cell lines
Measurement: gene expression by microarray

High expression (158):
CRHBP, TH, F2RL2, GOPC, HERC4, POLR2L, IL17B, SPATA19, KRTAP4-11, FGF5, CHSY3, PLAC1, RPL27A, GINS4, ZNF503-AS1, L1CAM, ZMAT3, GPR17, C1QTNF3, PTCHD4, DCBLD1, GDF5, PDE1C, TMEM237, CCDC50,
FBLN7, HMGA2, KRTAP1-1, ITIH3, KCNH1, WWP2, LINC00310, ARSJ, GRIA1, CD160, PRDM16, NEXN-AS1, KIAA1755, NHERF2, KLF12, BGN, IL11, F2R, CCNB3, C1orf198, ERCC6, FBXL5, BACH1, LOXL4, SERTAD4-AS1,
KRTAP4-8, MOG, NT5E, KIAA0825, FOXC2, SNED1, CCDC81, PGBD3, B3GALT2, SRR, TBX1, TAS1R1, PCYT1A, PTN, CSPG4, TLL1, MSTN, PRMT2, DEFB124, KCND1, CADM4, MAGI2-AS3, AQP1, ARMC9, LRRC15,
SLC14A1, LDHAL6B, LOC100507330, PCDH10, DPYD, OLFML2A, PDGFRB, PRR16, RFTN2, REN, RCAN1, SEMA3A, EIF4G2, MYPN, PGBD1, C1orf94, ZC3HAV1L, CA5B, ABR, SMARCAL1, SPDL1, REM1, CSGALNACT2, ARSK, TNFRSF10C,
FAM20A, ZCWPW2, KATNAL1, MAP3K7CL, ERLIN1, CASTOR1, ROCK2, SLC35F1, RAPH1, FGF1, ETV1, MYRIP, KCNMA1, ASB1, RNF175, PGR, EMCN, GOLM2, AFF4, TBC1D19, QSOX1, DSEL, COL14A1, OR5P2, PAWR,
TRAM2, ERBIN, FAM107A, MEOX1, MPP4, ZBED6, WNT11, SLC38A6, MIR99AHG, NEGR1, ASCC3, PLXNB3, KRTAP4-9, STK17A, DOCK5, HS6ST3, SALL3, CNST, NIPAL4, OR51B4, SPHK1, LRFN5, IER3IP1, ALDH1B1, CRYBA1,
SBF2, CLHC1, LOC730101, PEX10, LOC283038, MSRB3, B3GNT9, AHRR

Low expression (369):
PRELID3B PPIE CYP20A1 MGAM FBLL1 MRPS17 ADAMTSL2 SEPTIN4 SACK1E IL10RB DAO SYT9 KCNJ6 ZNF408 MAN1C1 APEH CCDC172 KLHDC8A GPR25 MYH7 GREP1 TNK1 KRTAP2-1 FLJ30679 CYP46A1
SLC6A4 KIF19 NSD1 TCF20 CLEC14A NSUN5 FAM182B SLA IGFN1 AK8 CXCL10 TBC1D22A AMER1 RAPGEF3 CTNND2 DOK2 HOXA11-AS B3GNT8 RPA2 ADPRH SOHLH1 RHBDD1 ACO2 MYCNOS MRPL46
ZDHHC4 LOC283731 MADD S100A12 CTSE NPBWR1 NEUROD2 UNC5A ITIH6 RND1 APOL2 SCN5A CD5 CA10 TPCN2 HEATR9 LOC100506107 UBXN10 RHBG KLRD1 MEIS3 CDH16 CBX7 XAGE3 ATP2B2
RGR TRAV30 SLC12A7 TLX1 MTHFR SHB DYDC2 DAB2IP TNMD HRH3 CRY2 ODAD1 EZHIP GTSE1-DT ALAS1 OGDHL CMKLR2 GSTZ1 TAAR8 ZNF219 AKAP6 CD177 LOC284798 FAM186A HNF4A
SMTNL2 ARHGAP20 TMPRSS11E CA4 IL25 SERPINA9 SPEN SUSD2 SLC6A13 CACNA1S MYL1 ARHGEF3 TNFSF12 DUOX1 EMC10 RNASE11 ACSS1 SLC1A2 NLRP4 MTMR1 PIM1 LINC00421 HES2 TNFSF8 PEX16
SDHAF3 TRIM10 SPEN-AS1 HNRNPL SYT4 MASP1 ZBTB16 ST8SIA3 ZFY GLUL OSBPL9 SOSTDC1 TMEM277P ANO2 CAMK2A NCCRP1 DGKZ SOX21 MEGF10 ZNF718 MYD88 RALGDS HSPB3 GVINP1 NFKBIB
CYP3A4 SLC45A4 HAO1 TFAP2B PROC FNBP4 ARHGDIG LOC100506526 LOC100422737 LPO GIPR LINC00311 LIPE C1orf162 PDHX COA7 IDH2 C6orf58 STK35 NFKBID MIEF1 GCLC SLC6A19 TUBGCP6 ZNF140
GSTA1 CELA1 PLCH1 NKX3-1 GARIN5A CHI3L2 CPLX2 CELA3B ABLIM1 TSPEAR-AS2 CCDC33 LOC728175 TDRD9 OPN4 LINC02145 SH2D3C CC2D2B TEX13A PLAAT2 CXXC4 PTPRCAP HRG CBLC SUSD1 CD300LD-AS1
TULP1 MAS1L TBX4 ARHGEF37 FPR2 PLIN5 TTC21A CYP2B6 ARRB1 TBKBP1 HDHD5-AS1 NDN FGF6 ASPRV1 SPINK4 PADI2 PMCHL2 IL40 LGI3 ECEL1 ADGB KIAA1614 GSK3A LOC100507599 CPZ
IFT27 RNF220 KLF17 PCSK1 CD27 NPPA LOC100287576 HPCA RPL13AP17 WNT6 CALCA SRRM3 ZNF391 ADAP2 CCDC97 ZNF154 FCER1G ICMT-DT LRRC4C MGAT3 FGD5 TAAR2 ZNF208 ART3 CCDC197
ZNF876P AK4 PTER CD300LB CABP5 FKBP5 ZNF710 MRTFA F7 DHRS7C RPN1 ZNF626 F11 CLMB LOC90834 ALPG SLC6A1 KANK3 SLITRK2 NPM2 NXNL1 SLC51B FSTL4 CSF3R B3GNT3
CNTN6 HMX1 ARFGAP2 TTTY14 KCNA3 BNIPL CHN2 C20orf204 CFAP47 ARHGEF10L FIGNL1 ZSCAN12P1 TSPAN15 SAMD4B LOC729164 RNF32-DT ALOXE3 CD79A DIP2B PWWP2B FOCAD LOC100129617 SIGIRR KIRREL2 SLC6A20
TENM1 GPR26 OR5AK4P FAM90A1 CALCR RBFOX1 SBF1 AGT GOLT1A TP53I11 IGHV3-7 CEP41 IGKV4-1 IRAK3 CDK18 ROPN1L CCDC60 HPSE2 KCNK16 SNCB EFNA2 LOC100499489 TRIM50 SMR3B SH3GL1P2
RHEX DHRS9 MYT1 FAM124A VGLL1 MDGA1 SLC29A3 LOC440173 HCK ALDH5A1 CMYA5 GABRD TUT1 TPD52 GOLGA7B GATA4 MKX ASB2 RHD LOC100505478 SIRAL2 APLN CLEC1A ATP1A4 ZNF766
MYBPC1 DKFZP434A062 AGRP PDE6B FAM174B CLCN1 FRMD7 PLEKHA8P1 BRSK2 ICOSLG LOC100630918 UBB PLCL2 GUCA1A SORCS2 LY6S-AS1 SSTR3 FABP2 GTPBP1

Set: KS1
